# PD229256

Organism: Homo sapiens
Source: Probes & Drugs

Targets (16):
- ALDH1A1 (aldehyde dehydrogenase 1 family member A1): biochemical pActivity 4.4
- CASP3 (caspase 3): biochemical pActivity 4.67
- FTL (ferritin light chain): biochemical pActivity 4.55
- KMT2A (lysine methyltransferase 2A): biochemical pActivity 4.85
- MAPT (microtubule associated protein tau): biochemical pActivity 5.18
- MEN1 (menin 1): biochemical pActivity 4.85
- NFKB1 (nuclear factor kappa B subunit 1): biochemical pActivity 6.11
- NFKB2 (nuclear factor kappa B subunit 2): biochemical pActivity 6.11
- NPC1 (NPC intracellular cholesterol transporter 1): biochemical pActivity 6.4
- RAB9A (RAB9A, member RAS oncogene family): biochemical pActivity 6.6
- RELA (RELA proto-oncogene, NF-kB subunit): biochemical pActivity 6.11
- RORC (RAR related orphan receptor C): biochemical pActivity 4.5
- SENP6 (SUMO specific peptidase 6): biochemical pActivity 4.92
- SENP7 (SUMO specific peptidase 7): biochemical pActivity 5.26
- SENP8 (SUMO peptidase family member, NEDD8 specific): biochemical pActivity 4.99
- SMN1 (survival of motor neuron 1, telomeric): biochemical pActivity 5.55
